Disease: familial amyloid neuropathy
Species: Homo sapiens
Database: GenCC gene-disease validity submissions
Identifier: MONDO:0007100

Genes (1):
- TTR (transthyretin): definitive (autosomal dominant, Ambry Genetics); strong (autosomal dominant, Labcorp Genetics (formerly Invitae)) PMID:15820680 PMID:16009758; supportive (autosomal dominant, Orphanet) PMID:18925456
